# [acyl-carrier-protein] S-malonyltransferase activity

Organism: Saccharomyces cerevisiae S288C
Source: Gene Ontology annotations
Aspect: molecular function
Evidence codes: IBA biological aspect of ancestor; IDA direct assay; IEA electronic annotation; IMP mutant phenotype; RCA reviewed computational analysis

Catalysis of the reaction: malonyl-CoA + [acyl-carrier protein] = CoA + malonyl-[acyl-carrier protein].

Genes annotated directly (2):
- MCT1: enables, IMP PMID:9388293; IEA; IBA; RCA (part of fatty acid biosynthetic process; occurs in cytosol; has input information biomacromolecule; has input malonyl-CoA(5-); has output information biomacromolecule); 2 more
- FAS1 (tetrafunctional fatty acid synthase subunit FAS1): enables, IMP PMID:1100391; IDA PMID:365179; IDA PMID:374077; IEA; 3 more

Identifier: GO:0004314
Synonyms: [acyl-carrier protein] S-malonyltransferase activity; ACP S-malonyltransferase activity
Parent terms: is a S-malonyltransferase activity
